Organism: Rattus norvegicus
Source: Rat Genome Database disease ontology annotations
Evidence codes: ISO sequence orthology

Genes annotated directly (1):
- Cd247 (Cd247 molecule): ISO from CTD; ISO from OMIM; ISO from ClinVar PMID:17170122

Disease: immunodeficiency 25
A T cell deficiency characterized by decreased T cell counts, normal B cell counts, and eosinophilia that has material basis in homozygous or compound heterozygous mutation in the CD247 gene on chromosome 1q24.2.
Identifier: DOID:0111942
Synonyms: CD247-related disorder; IMD25; immunodeficiency due to defect in CD3-zeta
Parent terms: is a autosomal recessive disease; is a T cell deficiency
